SB-1578
Homo sapiens, Probes & Drugs

Targets (9):
- CDK2 (cyclin dependent kinase 2): biochemical pActivity 5.16
- CDK9 (cyclin dependent kinase 9): biochemical pActivity 7.44
- CSF1R (colony stimulating factor 1 receptor): biochemical pActivity 7.16
- CYP2C19 (cytochrome P450 family 2 subfamily C member 19): biochemical pActivity 5.85
- FLT3 (fms related receptor tyrosine kinase 3): inhibitor; biochemical pActivity 7.22; cellular pActivity 7.22; drug target
- JAK1 (Janus kinase 1): biochemical pActivity 5.57
- JAK2 (Janus kinase 2): inhibitor; biochemical pActivity 7.34
- JAK3 (Janus kinase 3): biochemical pActivity 5.37
- TYK2 (tyrosine kinase 2): biochemical pActivity 6.64
